Organism: Homo sapiens
Source: Matrisome Project master list (Naba et al. 2012, PMID:22159717)

ECM Glycoproteins (195):
EMID1, NID1, FBLN5, THBS4, FBN2, SLIT2, TNR, SPON1, TNN, NTNG1, TECTA, LRG1, LAMB2, NELL2, LGI3, SMOC1, ELN, PCOLCE, NID2, VWA5A, LTBP4, LTBP2, VWA2, SPARCL1, RELN,
NDNF, VWA3A, IGFBP7, AMELY, POSTN, FBN1, FNDC1, MATN2, EMILIN2, NTN1, ABI3BP, CRIM1, MEPE, KCP, RSPO4, AMBN, FBLN2, LAMC1, SVEP1, NTN4, FN1, FBN3, MMRN1, CRELD2, POMZP3,
PXDNL, SRPX, MGP, DPT, CCN2, IGFBP6, GLDN, AMELX, THSD4, LAMB1, AGRN, LGI2, CCN4, COCH, FNDC8, CCN1, MFAP4, ZP4, VWA7, EFEMP1, MATN4, COMP, INTS6L, LAMA3, ELSPBP1,
NTNG2, OTOL1, CILP, IGSF10, PAPLN, VWCE, SNED1, TINAG, MXRA5, FRAS1, CCN3, FGG, IGFBPL1, ZPLD1, EMILIN1, VWA5B1, SSPOP, NTN3, EGFLAM, MMRN2, PXDN, IGFBP2, VWA1, FGB, MFAP5,
ZP3, LTBP1, ANOS1, CTHRC1, ZP2, MFAP2, FGL1, MATN1, IGFALS, LAMB4, LAMA4, OTOG, FGL2, EFEMP2, PCOLCE2, SPP1, LGI1, FNDC7, LAMA5, IGFBP5, SRPX2, LAMC2, HMCN1, HMCN2, CRELD1,
VWDE, CILP2, RSPO1, THBS2, CDCP2, MFGE8, CCN5, DMP1, CRISPLD1, SMOC2, SLIT1, NPNT, THBS1, FBLN1, CCN6, DSPP, VWF, TNXB, ADIPOQ, SBSPON, NELL1, FGA, EDIL3, THBS3, SPON2,
LAMA2, LAMB3, SLIT3, VWA3B, IBSP, VIT, IGFBP1, EYS, DMBT1, MFAP1, TINAGL1, LGI4, COLQ, GAS6, MFAP3, VTN, AEBP1, TNFAIP6, MATN3, TSPEAR, TSKU, LTBP3, BMPER, ZP1, ECM2,
TECTB, NTN5, RSPO3, LAMA1, BSPH1, IGFBP3, ECM1, LAMC3, SPARC, TNC, CRISPLD2, INTS14, IGFBP4, OIT3, TGFBI, FBLN7, BGLAP, EMILIN3, VWA5B2, RSPO2

Collagens (44):
- COL10A1 (collagen type X alpha 1 chain)
- COL11A1 (collagen type XI alpha 1 chain)
- COL11A2 (collagen type XI alpha 2 chain)
- COL12A1 (collagen type XII alpha 1 chain)
- COL13A1 (collagen type XIII alpha 1 chain)
- COL14A1 (collagen type XIV alpha 1 chain)
- COL15A1 (collagen type XV alpha 1 chain)
- COL16A1 (collagen type XVI alpha 1 chain)
- COL17A1 (collagen type XVII alpha 1 chain)
- COL18A1 (collagen type XVIII alpha 1 chain)
- COL19A1 (collagen type XIX alpha 1 chain)
- COL1A1 (collagen type I alpha 1 chain)
- COL1A2 (collagen type I alpha 2 chain)
- COL20A1 (collagen type XX alpha 1 chain)
- COL21A1 (collagen type XXI alpha 1 chain)
- COL22A1 (collagen type XXII alpha 1 chain)
- COL23A1 (collagen type XXIII alpha 1 chain)
- COL24A1 (collagen type XXIV alpha 1 chain)
- COL25A1 (collagen type XXV alpha 1 chain)
- COL26A1 (collagen type XXVI alpha 1 chain)
- COL27A1 (collagen type XXVII alpha 1 chain)
- COL28A1 (collagen type XXVIII alpha 1 chain)
- COL2A1 (collagen type II alpha 1 chain)
- COL3A1 (collagen type III alpha 1 chain)
- COL4A1 (collagen type IV alpha 1 chain)
- COL4A2 (collagen type IV alpha 2 chain)
- COL4A3 (collagen type IV alpha 3 chain)
- COL4A4 (collagen type IV alpha 4 chain)
- COL4A5 (collagen type IV alpha 5 chain)
- COL4A6 (collagen type IV alpha 6 chain)
- COL5A1 (collagen type V alpha 1 chain)
- COL5A2 (collagen type V alpha 2 chain)
- COL5A3 (collagen type V alpha 3 chain)
- COL6A1 (collagen type VI alpha 1 chain)
- COL6A2 (collagen type VI alpha 2 chain)
- COL6A3 (collagen type VI alpha 3 chain)
- COL6A5 (collagen type VI alpha 5 chain)
- COL6A6 (collagen type VI alpha 6 chain)
- COL7A1 (collagen type VII alpha 1 chain)
- COL8A1 (collagen type VIII alpha 1 chain)
- COL8A2 (collagen type VIII alpha 2 chain)
- COL9A1 (collagen type IX alpha 1 chain)
- COL9A2 (collagen type IX alpha 2 chain)
- COL9A3 (collagen type IX alpha 3 chain)

Proteoglycans (35):
BCAN LUM ESM1 VCAN NCAN IMPG2 HAPLN4 CHAD SPOCK2 NYX CHADL SRGN HAPLN1 HAPLN2 OGN ASPN PRG4 PRG2 IMPG1 BGN HSPG2 PRG3 HAPLN3 SPOCK1 OPTC
SPOCK3 ACAN PRELP PODNL1 EPYC DCN FMOD KERA PODN OMD

Category: Core matrisome
Parent terms: is a Matrisome
Child terms with annotated genes: ECM Glycoproteins (195); Collagens (44); Proteoglycans (35)
